Organism: Mus musculus
Source: miEAA, GO Annotations indirect mature

microRNAs (19):
- mmu-miR-124-3p
- mmu-miR-15a-5p
- mmu-miR-19b-3p
- mmu-miR-26a-5p
- mmu-miR-30e-5p
- mmu-miR-329-3p
- mmu-miR-340-5p
- mmu-miR-344d-3p
- mmu-miR-344e-3p
- mmu-miR-362-3p
- mmu-miR-377-3p
- mmu-miR-410-3p
- mmu-miR-466f-3p
- mmu-miR-466i-3p
- mmu-miR-466l-3p
- mmu-miR-466m-3p
- mmu-miR-466o-3p
- mmu-miR-692
- mmu-miR-9-5p

microRNA set: actomyosin contractile ring (GO:0005826)
